Gene set: schizophrenia
Species: Homo sapiens
Database: Harmonizome dataset GWASdb SNP-Disease Associations
Description: A major psychotic disorder characterized by abnormalities in the perception or expression of reality. It affects the cognitive and psychomotor functions. Common clinical signs and symptoms include delusions, hallucinations, disorganized thinking, and retreat from reality.. A severe emotional disorder of psychotic depth characteristically marked by a retreat from reality with delusion formation, HALLUCINATIONS, emotional disharmony, and regressive behavior. (Experimental Factor Ontology, EFO_0000692)
Link: http://jjwanglab.org/gwasdb/gwasdb2/gwasdb2/go_trait/DOID:5419
Set type: disease
Association: gene-disease associations by manual GWAS curation
Measurement: genetic association by data aggregation from genome-wide association and other genetic association studies

Genes (1005):
TRIM26, WNT16, FAM3C, PGBD1, BORCS7-ASMT, MAD1L1, ITIH3, CACNA1C, NKAPL, TSPAN18, LRRFIP1, TTC33, MIR137HG, ZKSCAN4, NOTCH4, CACNB2, LSM1, TSNARE1, TCF4, PRKAA1, SLCO1B1, CPED1, NOS1AP, NT5C2, CNNM2,
SYT1, ANK3, QTMAN, AMBRA1, SDCCAG8, SYNE1, TTLL11, GNL3, HHAT, QPCT, SMG1, POLR1H, PDZK1, SLCO6A1, BICD1, FTCDNL1, LOC100128714, MEIS2, MPC2, AS3MT, ZEB2, MRM2, BTN3A2, PPP2R2B, MTRFR,
CSMD1, AKT3, ZBTB20, LOC285819, RORA, SGIP1, BTN2A1, ADGRV1, ITIH1, MROH2A, TENM4, RENBP, ZSWIM6, PDE4D, CACHD1, CTIF, PRKAR2B, ADAMTS16, ITIH4, SRR, EHF, UGDH, TMEM132D, ST6GALNAC3, LOC643542,
AGAP1, CHST11, HLA-DQA1, FHOD3, PIK3C2A, TBXAS1, SPOPL, SLC26A9, SOX5, SLC17A1, TNIP1, ADAMTSL3, SGCD, SLC17A3, MMP16, POM121L2, NTM, CLMN, MUCL3, NFKB1, ZNF804A, CNTNAP2, RNF144A, NEURL1, MTHFR,
CCDC88C, FEZ1, LAMP3, ANKS1B, ASTN2, IFT74, CACNA1S, MYO18B, PPA2, PHF8, ZNF202, LIAS, ARHGAP4, DRD2, HUNK, NALCN, GPR137B, CNTNAP5, PPARD, RERE, CKLF, HK2, FOXN3, CHST8, BCL9,
BRD2, LRRC4C, SPTLC1, PALS2, PLAA, FXR1, AK3, NFATC2, CTNNA3, NCKAP5, ATF7IP2, DLC1, ATXN1, ADGRL3, DIPK1A, NTRK3, PLPP1, BTN2A2, FLOT1, DECR1, MECP2, TBC1D2B, RELN, SNX29, EML5,
ADAM19, WWOX, PGPEP1, ZFP90, CDH13, BPI, LYZL4, MAP3K9, KCNMB2, CCDC60, TMEM245, SPAG16, PRKCZ, SAA2, EFHD1, USHBP1, MYRIP, RYR1, GPSM3, RPL9, CUL9, COL25A1, BABAM1, SYK, GRID1,
TAOK2, SHISA9, KIF21B, RBFOX1, RFX2, AGBL1, NRG3, CALN1, PALB2, EFNA5, SLCO3A1, PTPRG, NUBPL, RYR2, ERBB4, DOCK3, RBM15B, TRIM71, SNORC, MSH5, PIK3C2G, IFT88, MSRA, ITSN2, CERKL,
NLRC5, ACSM1, PAQR5, TRPM1, ABCD1, PID1, CELF4, KIRREL3, SMARCA2, PLCB2, ST3GAL1, PALLD, VAT1L, MXRA5, OR5M1, PSORS1C2, CDIP1, WNT7A, RPL5, LINC00299, KIF26B, VPS13C, NKAIN2, TTC21B, NPAS3,
CACNA2D3, FTO, PPFIA2, SMARCAD1, COL4A2, ATP6V1B2, SEMA3A, PRRC2A, MRTFA, ADIPOR2, AGBL3, AKAP9, LIAT1, CUX1, CAAP1, RNLS, CBX2, ATP8A2, NR2F6, TRPM8, GLT8D1, ZMIZ1, CACNA2D1, BMAL1, DMD,
NGF, GRIK1, KAT2B, TRAF3, KMT2A, ARHGAP31, TTC39B, CELF5, ZZEF1, HLA-DOB, NLGN4X, ACSL6, MAST4, FMO6P, PIAS3, ARFGEF3, ANO4, MTARC2, FBXO11, COL28A1, ERC2, ADAMTS6, TNIK, AHI1, RAD54L2,
ZCCHC14, KCNJ11, LARGE1, ANKEF1, ZNF831, NREP, PRPF3, CTNND2, BCAS1, GRIN2A, MCC, SNX8, TTL, TMTC1, FGGY, CLEC17A, KDM4C, IFT172, TTC1, ARAP1, PTPN21, SULT6B1, SLC35F4, LINC02906, COMMD10,
HDAC4, TRIM44, MYOM2, DOCK6, PTPRN2, DDX31, MTMR9LP, C14orf39, FMO3, GPC6, CRYBB1, LINC00558, NCAM1, ZFYVE28, SNTB1, P2RY6, SCAND3, CHST12, APP, GTF3C4, TXNRD2, SEZ6L, SCN1A, ADAMTS19, WWC3,
S100Z, BEAN1, PRORP, DTNA, TMEM252, MYH13, BCAP31, MYO5B, LYVE1, MAGI2, CYFIP2, EDNRB, ITPR1, LPP, NAALADL2, ZNF518A, MTSS1, EPB41L4B, ERG, CFH, ADRA1B, EVPL, LINC03033, MSI2, STK4,
JARID2, ANK2, TNNI3K, COL2A1, LUZP2, ARHGAP26, NRG1, GRM8, SH3PXD2A, IQCC, ATP2B2, MFN2, ARL15, PPP1R36, ELP3, EPG5, PLCG2, LOC100507564, SLC2A9, VIPR1, STX18, FHIT, PTPRD, GABBR2, ALG5,
TENM2, RYR3, XKR4, PCSK2, PCSK5, RASA3, CCSER1, NIBAN1, TBC1D8, VPS41, GLDC, GRAP2, KSR2, KCNN3, CAMKMT, PHF2, NOX3, OPCML, SEMA4A, SDC2, DLX6-AS1, ZFPM2, ATXN7, ZNF716, NLGN1,
TRPC7, SPON1, SLC22A3, PLXNA2, ROR1, GABARAPL1, CAMK1D, WRN, FURIN, MYO5A, SLC24A3, CUL5, TBC1D1, LCE3E, SENP7, SLC4A4, WBP2NL, SEPTIN3, MVB12B, TSBP1, BRAP, SLC35A5, DAB1, CNTN4, RIPK4,
GRM1, TC2N, COL11A1, C1QTNF3-AMACR, CDH4, ANO3, TRMT9B, LEPROT, BANK1, MACROD2, LRMDA, SLC20A2, GPN1, GCNT1, NID1, COP1, EPHA7, TBC1D22A, TBC1D15, LINC02694, KIAA0319, EYA1, LRP8, STMN4, SNX16,
EEFSEC, INTS9, EDIL3, LRRIQ1, HS3ST3A1, PRKCE, AOAH, STK32B, FLACC1, CASP8, PRIM2, NAGA, RBMS3, SMAD5, KYNU, THTPA, ANKRD11, KIF5A, CPO, FUT4, CAPN14, SP110, TBCD, CMTM8, TBL1XR1,
LOC100507431, EYA4, CARMIL1, HLA-F-AS1, CYP3A43, CARS2, CYP7B1, DNM1L, SGSM3, CTNND1, GFRA1, CLSTN2, MKLN1, ABCC6, AFF2, SPTBN1, PLA2G4C, MGAM, FRMPD4, PCIF1, CDH12, FMNL2, LOC100288974, RGS11, HECW1,
VSIG10, PRELID3B, FUT9, TECRL, ARID5B, GPANK1, KCNAB1, HACD2, PCLO, MPRIP, ETV6, SYNGAP1, TAP2, TAS2R19, ARMC7, P2RX6, IMMP2L, PCOLCE2, TMEM51, SPATA7, NUP210, ABCA1, FEZF1, DTNBP1, ZNF366,
KIAA1671, MDGA2, ADAMTS17, FGF14, EPB41L4A, ARHGEF26-AS1, SLAIN1, KCNMA1, TEX101, TSPAN32, PIWIL4, EVA1C, C6orf15, AGBL4, GTF2A1, KDM5B, HPGDS, KIAA1958, ARSG, CERCAM, PTPRU, MAGOH, SMYD3, TNRC6B, SORCS2,
IRAG1, ANGPT2, COL5A3, SH3KBP1, GREM2, MUC22, ANGPT4, ZNF592, PAPPA, SLC38A10, ABCC4, PPFIBP1, WSCD2, SNAPC3, AKAP1, CCDC13, TSPEAR, LOC100506944, KCND2, SPP2, RBP2, TNR, COPB2, WDR37, SLC30A6,
SDK1, GLI2, RBP1, SLEAR, CD44, FAM107B, BTAF1, KDM3B, DHX34, LIPA, NRXN1, RGS6, OLA1, DCC, DGKB, HIVEP2, CHRNA9, CHI3L1, GUCY1A2, ALK, PSD3, EVI5, DIS3L2, NPR3, KREMEN1,
CFAP61, WDR1, PSORS1C1, APBA1, FAM81A, EXOC4, KDM1B, TRAPPC3L, PSTPIP2, PTP4A1, RIMS1, DPP10, SCAF1, NYAP2, ATF7, MED26, DSCAM, PARVA, LARS2, ESRRG, ASIC2, NPC1L1, MICB, COL17A1, TCEA3,
POMT2, CHST9, MEST, CYP2C9, PLD1, EEPD1, INPP5J, NRCAM, PRRC2B, NR3C2, PAX5, RGS7BP, SYT2, GCKR, BUD23, DISC1, PTPRK, DOCK4, STK10, EEF1E1, NYNRIN, SAMD5, PPP1R1C, CNTN5, IBTK,
CALHM5, COL22A1, EXO1, OVCH1, PEPD, DDX18, SEPTIN10, PLCXD3, GALNT16, NRXN3, RNF11, LOC729911, DDX4, DSTYK, ROBO2, PIAS1, PRSS48, RPGRIP1L, SNX19, ADGRB3, PREPL, UNC13A, VAMP4, NOSTRIN, SLC3A1,
DGKI, ERC1, PPIE, PRMT7, FOXP1, LOC100507291, TPCN2, EMC2, ZNF512, SPATA31H1, STYK1, PRKCH, CDYL2, SLC24A2, MAML3, TNFRSF8, TMEM131L, FLJ32955, ZFHX2, PCNT, RIN2, TTC27, MYPN, MYH9, TMEM267,
ANKRD12, SMAD5-AS1, ELOVL6, CHEK1, FAM53C, FBLN2, TEAD1, ADAMTS9, VMA12, PLD5, AKAP13, RRAGD, SLIT3, INPP4A, STK24, FSTL4, NINJ2, COL11A2, FOXK1, ZNF750, SGCZ, SLC15A3, LRRC72, LRP1B, HS3ST2,
STARD13, SETD4, ABCC8, MYLK4, MYO10, ZFAT, CALHM4, ST3GAL3, GRIK2, NUCB2, VPS8, MAPK10, SPMAP2, ADTRP, RNF31, NOS2, ERBIN, MUSK, LOC100505797, CSMD2, MAPK15, DCLK1, ARAP2, PCDH9, RWDD1,
RGS7, STAM2, LRCH1, ROBO1, TCERG1L, DBI, E2F2, POLR1HASP, PSMB8, KIF6, WHR1, ZSCAN2, DNAH5, CIART, DLEU7, KIAA1549, ABCA13, PCDH7, EIF3D, EIPR1, NIN, FOXRED2, FZD6, FYB2, TAP1,
CD34, NDUFC2-KCTD14, SPSB1, ZBTB16, SLC8A1, SYT14, USP12, UNC5C, ZC3HC1, SPTLC3, HOOK1, DIP2A, DTX2P1-UPK3BP1-PMS2P11, PAM, CD59, EPHB1, MAPRE1, HERC3, CFB, APOM, SCML4, LIMCH1, LINGO2, SANBR, VPS37C,
TYRP1, PPIP5K2, C2, PDE7B, WDFY4, RIMKLB, KLHL40, NOBOX, FRY, C1orf54, WIPI2, TNRC6C, VWDE, KRT71, DDOST, PLEKHG1, MFSD2A, LOC100294145, FARP1, PRUNE2, VAV3, MASP1, CSF2RB, SLC39A13, KALRN,
TMEM184B, RPS6KA2, CALY, NECTIN4, PLEKHA6, PBX3, KIF23, TOX, SORCS1, FSTL5, JUP, MYO3B, PPP1R9A, MOV10L1, RNF220, LOC100128993, ANGPT1, HIVEP3, EPC1, COL4A1, BBS4, GPC5, DIDO1, RNF39, HK3,
PPFIBP2, SLC1A2, JAZF1, USP43, RP1L1, AP3D1, SEPTIN11, NCOA7, MUC21, TMEM184C, ARHGAP24, GIN1, PLPP3, AMBP, CNGB3, SPATS2L, PPP2R1A, GABRB1, HECW2, PAICS, PTGFRN, NALF1, GABRB3, QDPR, PCCA,
LOC145694, CNNM1, PGM2, TEX29, KLC2, COL27A1, COL1A2, CCDC150, DGKG, GLIS3, CAMK2D, RSPO3, PARD3, NTN4, TTC23, DYNC2H1, NDUFS5, HNRNPC, RPS6KC1, ABI1, PTN, SERGEF, REL, EPHB2, SPI1,
SP7, NFYC, RAB3C, MUC6, SYBU, WHRN, PIEZO2, YEATS2, MAGI1, PTPRM, AIRE, HEATR3, NCAM2, ATG5, NOVA1, CDKN2B-AS1, IFT27, CSGALNACT1, DDX3X, PDE4B, TDH, URGCP, INSR, DLG2, POLR2J4,
UBR4, HCP5, SLC17A6, MGAT3, ACOXL, FAT2, SLC11A1, PELI2, MRPL52, DUSP10, AXDND1, GLI3, MBNL2, SLC6A1, EBF4, GRM7, TTC22, CPNE4, RHOBTB3, HTR2C, ARHGAP15, VGLL4, CADPS, LOC400685, PRODH,
PARP4, NMB, AP2A2, SPMIP7, EGFEM1P, HIBADH, CDKN2B, CDH2, IL1RAPL1, EGFLAM, PARVG, RAP1A, IQSEC2, KRT35, ADCY8, EYA3, SP2, KIF2A, ANKRD44, EYA2, SIGLEC5, ANO2, PPM1F, ECT2L, METAP1,
RGCC, PTPRB, NFASC, TNRC18, NMNAT2, CHRNA3, BARX2, ELAVL2, LOC339622, MYCL, RASAL1, CCDC141, LOC152225, TMEM44, REST, CYYR1, CPQ, HYCC1, LTBP1, XRCC2, F13A1, RGS21, ZSCAN30, INSL3, PTPN14,
PLK4, COBLL1, GATA4, SLCO1C1, PLEKHM3
